# NONHSAG042250

Organism: Homo sapiens
Source: miEAA, NPInter mature

microRNAs (10):
- hsa-miR-542-3p
- hsa-miR-493-5p
- hsa-miR-330-3p
- hsa-miR-361-3p
- hsa-miR-22-3p
- hsa-miR-10b-3p
- hsa-miR-486-3p
- hsa-miR-339-5p
- hsa-miR-10a-3p
- hsa-miR-487b-3p
